Phenotype: Vestibular hyporeflexia
Species: Homo sapiens
Database: Human Phenotype Ontology gene annotations
Description: A general descriptive term that describes impaired functioning of the vestibular apparatus that leads to manifestations such as dizziness or postural imbalance
Identifier: HP:0001756
Synonyms: Vestibular deficiency; Vestibular dysfunction; Vestibular failure; Vestibular hypofunction; Vestibular loss; Vestibulopathy
Parent terms: is a Abnormal vestibular function
Child terms with annotated genes: Absent vestibular function (2)

Genes with this phenotype in their diseases (9):
- ARSG (arylsulfatase G): Usher syndrome type 3 (ORPHA:231183, very frequent)
- CEP78 (centrosomal protein 78): Usher syndrome type 3 (ORPHA:231183, very frequent)
- CLRN1 (clarin 1): Usher syndrome type 3 (ORPHA:231183, very frequent)
- HARS1 (histidyl-tRNA synthetase 1): Usher syndrome type 3 (ORPHA:231183, very frequent)
- MT-TS2 (mitochondrially encoded tRNA serine 2 (AGU/C)): Usher syndrome type 3 (ORPHA:231183, very frequent)
- OTOG (otogelin): autosomal recessive nonsyndromic hearing loss 18B (OMIM:614945, 4/6)
- OTOGL (otogelin like): autosomal recessive nonsyndromic hearing loss 84B (OMIM:614944, 1/7)
- SLC9A1 (solute carrier family 9 member A1): Lichtenstein-Knorr syndrome (OMIM:616291, 1/1)
- USH1C (USH1 protein network component harmonin): Usher syndrome type 1C (OMIM:276904)

Genes in whose patients this phenotype was looked for and not seen (2):
- GPR156 (G protein-coupled receptor 156): hearing loss, autosomal recessive 121 (OMIM:620551, 0/5)
- KARS1 (lysyl-tRNA synthetase 1): autosomal recessive nonsyndromic hearing loss 89 (OMIM:613916, 0/13)

Further genes annotated to more specific terms (1):
MYO7A
